# ACVR1 (activin A receptor type 1)

Organism: Homo sapiens
Source: KEA3, GTEx.coexp library
Content: genes co-expressed with the kinase across GTEx samples

Co-expressed genes (300):
EFEMP1, RCN1, PPIC, CD63, LTBP1, AMOTL2, CALU, TTC28, EVC, ZZZ3, FBLN5, ARSJ, CAV1, CREB3L2, TMED7, PCDHGA7, ENOX2, FMOD, RBMS1, HLX-AS1, PCYOX1, RBMS3, BMPR1A, MMGT1, ANTXR1,
ITGB1, CPED1, CLN5, SRPX, REEP3, SNX9, UGDH-AS1, PLOD2, C11orf58, GGT5, SMARCE1, PCDHGB4, EVC2, HOXC6, KLHL20, PRXL2C, PXDN, SNX33, PCDHGB6, CRK, ANO6, STAG1, ADAM9, LRP12, ZEB1,
COL6A2, GLT8D2, TWIST1, ARL13B, GNB4, LAMA4, SEC11A, EXT2, OSMR, MSRB3, NAALADL2, CDC73, SYDE1, CYTH3, SPART, PBRM1, PCDHGB7, SNX7, BPNT2, CFAP97, SHC1, LOXL1, CD276, HEG1, VGLL3,
HEXB, TMEM43, TCF7L1, RYK, TMEM267, SLC12A4, IRS1, WWC2-AS2, PTCHD4, FBXL7, TXNDC15, VCL, DIAPH2, PRIMPOL, KIRREL1, PIGK, ITGBL1, PHETA2, TMEM14C, HTR1B, ZNF501, KIF13A, GNG12, PLS3, PALM2AKAP2,
AXL, SDC2, LAMC1, NOTCH2, TGFBR2, SEC23A, PTPN14, ADGRA2, LAYN, SSR4P1, SNAI2, MAP7D3, DNAJC13, PTPRG, EBF1, EPS8, CHSY3, POGLUT2, PDGFC, SOCS5, POGLUT3, SMAD5, EVA1B, OSTM1, MSC-AS1,
PRKD1, MARVELD1, MAML2, FAT4, ZMPSTE24, KCTD9, PCDHGA4, ITPRIPL2, TIMP2, ZNF639, RSU1, RECQL, NT5E, ANGPT1, GINM1, KCTD10, FSTL1, PABPC5, FNDC3B, MXRA8, FKBP7, ROCK2, CLMAT3, DTWD1, PCDH18,
CC2D2A, CALHM5, ZNF354C, OPN1SW, COPZ2, PARVA, SULF1, VASN, SHOX2, MFAP2, CRTAP, GOLGA5, WASHC5, CYB5R3, DSE, TMTC1, PCDHGA2, RAB23, FCF1, CRIM1, GPC6, PRKG1, LINC02202, SEPTIN10, CALHM2,
MIR199A2, CD109, GPX8, EXT1, SNTB2, TWSG1, FBXL3, MAN2B2, TWIST2, EHD2, COL8A1, NAV2, CAV2, CAVIN1, TRAM1, LOX, YAP1, PTPRM, NRP1, LAMB2, DDR2, FAM114A1, GAS6-DT, OLFML3, PRRX1,
EEA1, DSEL, SPART-AS1, TPM4, MYO1C, FKBP9, CTHRC1, WWC2, TMEM109, ATL3, LINC01265, ESYT2, TCF12, RTL8B, RAB34, ROCK1, FKBP10, CCDC102A, LHFPL6, SLIT3, AFAP1, UGGT2, LATS2, GLG1, SNX18,
STXBP4, FBN1, LINC01376, TMEM47, CD151, FZD1, CHST14, SCARF2, RECK, ROR1, MMP14, FAP, BCL9L, ADAMTS5, PRR16, HSPG2, RAB3GAP1, POFUT1, NID2, PDGFRB, PXDC1, PRSS23, MBTPS2, TLN1, SETMAR,
BTBD7, ADH5, ABI3BP, ZFHX3, LEPROT, SEC31A, APBB2, PCDHGB3, ITGB5, BICC1, COL5A2, ITGAV, HTR7P1, IL6ST, TBX18, CLMP, KIF7, FZD6, CLIC4, PLPP3, ADAMTS2, PIGT, FN1, TSSC2, LRP1,
TRAM2, PKD2, B3GNT9, ECM2, RBM43, SAR1A, RASAL2-AS1, NBEAL1, SBF2, ZNF322, ISLR, ESD, ANXA5, NID1, PARD3B, SETD7, AIDA, FERMT2, MYOF, CYBRD1, TRIP6, ZBTB8A, LAMC1-AS1, EFEMP2, PCOLCE
